Organism: Homo sapiens
Source: Harmonizome dataset GO Biological Process Annotations 2015
Set type: biological process

Genes (70):
- HLA-G (major histocompatibility complex, class I, G)
- SASH3 (SAM and SH3 domain containing 3)
- CD80 (CD80 molecule)
- SOCS5 (suppressor of cytokine signaling 5)
- PVR (PVR cell adhesion molecule)
- IL12B (interleukin 12B)
- HFE (homeostatic iron regulator)
- FCER1G (Fc epsilon receptor Ig)
- NOD2 (nucleotide binding oligomerization domain containing 2)
- IL27RA (interleukin 27 receptor subunit alpha)
- STX7 (syntaxin 7)
- IL4 (interleukin 4)
- AZGP1 (alpha-2-glycoprotein 1, zinc-binding)
- XCL1 (X-C motif chemokine ligand 1)
- CD28 (CD28 molecule)
- CLCF1 (cardiotrophin like cytokine factor 1)
- PAXIP1 (PAX interacting protein 1)
- TRAF6 (TNF receptor associated factor 6)
- IL23R (interleukin 23 receptor)
- TBX21 (T-box transcription factor 21)
- RSAD2 (radical S-adenosyl methionine domain containing 2)
- IL23A (interleukin 23 subunit alpha)
- MAP3K7 (mitogen-activated protein kinase kinase kinase 7)
- HLA-E (major histocompatibility complex, class I, E)
- B2M (beta-2-microglobulin)
- TGFB1 (transforming growth factor beta 1)
- NLRP10 (NLR family pyrin domain containing 10)
- IL2 (interleukin 2)
- P2RX7 (purinergic receptor P2X 7)
- C3 (complement C3)
- HSPD1 (heat shock protein family D (Hsp60) member 1)
- IL12RB1 (interleukin 12 receptor subunit beta 1)
- HLX (H2.0 like homeobox)
- IL6ST (interleukin 6 cytokine family signal transducer)
- CD40 (CD40 molecule)
- RIPK2 (receptor interacting serine/threonine kinase 2)
- LTA (lymphotoxin alpha)
- MR1 (major histocompatibility complex, class I-related)
- FADD (Fas associated via death domain)
- TNF (tumor necrosis factor)
- STAT6 (signal transducer and activator of transcription 6)
- PRKCQ (protein kinase C theta)
- NECTIN2 (nectin cell adhesion molecule 2)
- ZBTB1 (zinc finger and BTB domain containing 1)
- TNFSF13 (TNF superfamily member 13)
- TNFSF13B (TNF superfamily member 13b)
- PRKCZ (protein kinase C zeta)
- PYCARD (PYD and CARD domain containing)
- HPX (hemopexin)
- SIRT1 (sirtuin 1)
- IL12A (interleukin 12A)
- FCER1A (Fc epsilon receptor Ia)
- IL1B (interleukin 1 beta)
- CD226 (CD226 molecule)
- FCER2 (Fc epsilon receptor II)
- MALT1 (MALT1 paracaspase)
- NSD2 (nuclear receptor binding SET domain protein 2)
- TNFRSF13C (TNF receptor superfamily member 13C)
- CCR2 (C-C motif chemokine receptor 2)
- FZD5 (frizzled class receptor 5)
- CCL19 (C-C motif chemokine ligand 19)
- IFNG (interferon gamma)
- EXOSC3 (exosome component 3)
- TNFSF4 (TNF superfamily member 4)
- ADA (adenosine deaminase)
- HLA-F (major histocompatibility complex, class I, F)
- SLC11A1 (solute carrier family 11 member 1)
- ZP3 (zona pellucida glycoprotein 3)
- FOXP3 (forkhead box P3)
- TRAF2 (TNF receptor associated factor 2)

Gene set: positive regulation of adaptive immune response
Any process that activates or increases the frequency, rate, or extent of an adaptive immune response. (Gene Ontology, GO_0002821)
Link: http://amigo.geneontology.org/amigo/term/GO:0002821
